Organism: Homo sapiens
Source: Harmonizome dataset TargetScan Predicted Conserved microRNA Targets
Set type: microRNA
Association: target gene-microRNA associations predicted using conserved miRNA seed sequences
Measurement: association by computational motif search

Genes (609):
ESRRG, TUT7, MRPS17, ATXN2, RSPO4, FHIP1B, FAM177A1, SLC37A3, PDGFRB, VWA8, SMC6, RECQL, MLLT3, EFNB3, PHOX2B, GLTPD2, MGAT3, PPIC, AASDHPPT, UBA6, FRAS1, IGFBP5, NRG3, EPHA5, PPARGC1A,
RAB10, EID1, EDEM3, MTMR7, RBMX2, USP16, SAMD5, DUSP19, SHC1, NRBF2, LIN9, PLXNA2, FAM13C, DVL3, SPCS3, RRM2, ATF2, LFNG, IL33, SEC61A2, IPO8, C9orf72, SLA2, ACADL, HCAR2,
AP2A2, DHRS2, BIRC6, RAB22A, MFSD11, TGFBR2, RPS6KA5, B3GNT5, GRIN2B, CRACD, EPHB6, HSPH1, PDE4A, SLC7A14, SAMD4A, BCL2, EZR, ZBTB7C, ZMYND8, GPBP1L1, DLG1, HSD17B2, TPPP, TCF12, TMOD3,
VASP, BIN1, DPF1, AP1S1, MCEMP1, IRF2BP2, XPNPEP3, PPCS, DCUN1D3, GTPBP2, NEUROG2, MAN2A2, HAPSTR1, POU2F2, HSDL1, SSR3, CHD5, MPDZ, ARCN1, UBQLN1, IPO5, ZNF654, REEP1, SH3PXD2A, SDHD,
NTRK2, HNRNPA2B1, JARID2, HCAR3, ARHGEF33, SNX13, DNAJC13, EVC2, ARX, ZNF606, LGR6, COL5A3, DNAAF9, SASS6, HLTF, SCNM1, IL23A, SELE, FOXJ3, TOX3, GLIS3, PWWP3B, SORT1, CCDC120, TMEM178B,
ZDHHC14, TNFAIP8L2-SCNM1, SHF, ABRAXAS2, FBN2, GJC1, HOXC9, EPB41L1, CDKN2B, RHOT1, IL12RB2, SPRYD7, MARCHF3, SMIM13, CCDC117, EGFLAM, FARP1, FGF18, NXPE3, OSBPL9, ZNF629, ADAT2, FOXC1, MEIS2, CDH11,
SAMD4B, MTMR12, UBE2J1, RNF169, ZNF521, CAMK1, AP1S2, GCNT2, ANKRD13C, BDNF, SLC43A1, MAPRE2, EPS15, PID1, DDX18, BARX2, ALPL, GABBR2, WDFY2, HYCC1, CCND1, SPATS2, NOVA1, YARS1, CPOX,
ACSM2A, EPHA7, RREB1, FRS2, VAPB, DORIP1, TTYH1, KMT5A, MBTPS2, PRKRIP1, TMEM64, C2orf68, ACSL5, SENP5, RIN3, ROR2, ZNF423, HAND1, NCOA7, BHLHE22, WWC3, TMEM26, NBR1, RHOBTB3, DLC1,
FAM76A, CHP1, HOOK3, TRMT9B, TRPM3, TAF5L, SDHAF1, PI4KB, SLC16A6, ELF4, SOCS7, XRN1, NXPH4, DENND4B, SUMO3, BMPR1A, SLC44A5, LRP2, PRRX1, DHH, CLIP4, ELAVL3, CACNG2, SGIP1, SZRD1,
HAPLN1, PI16, SEPTIN11, CELSR3, KCNA3, TMEM255A, RIMS2, SPRY3, MAN1A2, ROBO1, DIP2A, MYO10, AK4, RHOBTB2, DNM2, ARHGEF2, LMOD3, IGF2R, OSR1, KHDRBS3, ATP2B1, PLEKHG7, TPM3, PIP4K2B, MEIS1,
DBT, DMTF1, DPF3, RNF144A, HGSNAT, TMEM87B, PDPR, CMTM4, LSM5, ZNF282, ANKRD13A, ZBTB7A, LRRC59, TCP11L1, M6PR, LAMP1, DSC3, ARAP2, ASGR1, SFXN2, SMOC1, ATXN7L1, NABP1, UNC5B, SCN4A,
VMA22, ISM1, CD40LG, LRRC8D, EPC2, ELAVL2, EPS8, TRIM71, CDC42SE2, VAX2, UBR2, WDR36, ST7, TAOK1, APLNR, NFATC3, IP6K3, INO80D, CCND2, DEDD2, S1PR3, ESYT2, MEGF11, ATG7, OGT,
PPM1K, SCML2, RPS6KC1, VHL, SMG1, RHBDL3, SIRT1, SOX21, RUBCN, MON2, AP3M1, JAK2, KLF3, BPNT2, GID8, MID2, C1GALT1, ICE2, MAP3K2, FGFR2, ARHGAP10, DCAF11, RNF157, AKAP1, PTPN11,
NR3C1, STXBP5L, HMGA2, PLPP3, LZTS3, AMBRA1, TFAP2A, RBM24, TBC1D5, ARID3A, VPS13D, BRD4, N4BP2L1, POU3F2, PTPRD, GPT2, EIF1, CTIF, EXOC5, TFEC, ECE1, TMEM181, AMER2, SIX2, ZBTB44,
TET2, RBM15B, ABL2, MCL1, MPP1, GMEB1, CCBE1, ENAH, NMT1, HOXC8, GORAB, ADCY6, BCL7A, PRTG, AKAP19, SUN1, TMEM156, TENM4, NSF, NQO1, RGL1, TTPA, RPS6KA3, AGK, RNF24,
SLC4A10, NSMF, ZNF385C, NRP1, KANSL2, SPAST, PPP3R1, FGF2, PPAT, CGN, SKI, MYO1C, ZEB1, FAM168B, TNPO1, TUB, ZCCHC24, MVB12B, RELT, CRTAP, ACAP2, BTBD7, RAPGEFL1, IRF6, MAFG,
CDC7, TGFBR1, SLC39A11, CDX2, RAB33B, CERS6, RALGAPB, TPRG1L, MMGT1, FAM174B, SETD7, ENPP1, CNNM4, AFAP1L1, KDM7A, IGF2BP3, SCN5A, RB1CC1, WNK1, TTBK1, SOX11, DGKG, MRPL17, RAB14, ARL4C,
TCF4, VPS37B, RBBP5, EFNA5, URM1, SPARC, MAFF, TFAP2B, ZCCHC14, TRA2B, SRSF6, TNFRSF8, DUSP16, MAPK1, UBN1, USP8, FSTL5, NIPAL4, CPSF6, DFFA, SASH1, TNFAIP3, NR3C2, HAS3, GAN,
YWHAZ, ZNF624, ATP8B1, MTMR6, SEC22A, PCSK7, ASXL2, SNX19, PRPF19, PRUNE2, BCL2L2, SIX3, ZKSCAN1, NUP210, MLXIP, WNT4, RAP1GAP2, ACSL4, CNP, SNX18, TMEM151B, CDH5, SH3TC2, RUNX1, TCEANC2,
ZNRF1, BAHCC1, JAG1, YPEL2, ZFYVE1, MARK4, CREB1, GPR85, SMARCA5, CSRNP3, NUAK1, VAPA, PXDN, SH2B3, PCNX1, LRP8, TNRC6B, TLR8, PHKA1, SMAD4, TMEM135, CELF3, PGRMC2, CACNA1C, SANBR,
KLF16, C2orf69, AGPAT4, CCDC3, MGA, SERP1, SYVN1, BCL9L, MUC21, RAG1, UHMK1, IRAG1, AGPAT5, ELL2, CAMK2D, RNF180, SLC22A3, CCDC88A, CEP68, IL6R, MSL2, ARPC4-TTLL3, EPOP, ZNF148, ARHGEF26,
BCR, SNX27, CAPRIN1, TGOLN2, ZNF322, TENT4B, RBSN, CLCN5, MTMR3, BCL11A, ZBTB21, NOS1AP, NRXN1, TRPS1, PCGF3, ANKH, LARP4B, FAT3, RASSF5, ZNF652, TANC2, ZFAND5, USP46, ZNF704, AFF1,
CIAO1, KCNA1, ATXN3, CREB5, LSAMP, ZFHX3, LYRM2, MECP2, ZDHHC21, FRMD4A, SOCS4, SGCD, MLEC, APPL1, CCSER1, RORA, SMAD3, SMC1A, ZDHHC9, CBL, AAK1, HS2ST1, PLEKHM3, BCAT1, SV2B,
TSHZ2, LEPROT, RUNX1T1, PHF19, POU2F1, ZYG11B, LPP, RIMBP2, AQP2, DYNC1LI2, TTC28, REPS2, DCLK3, SAR1B, ANGPTL2, FAM227A, HK2, KCTD12, NFAT5, GFRA1, ADARB2, KCNQ5, KREMEN1, SP1, PTGIS,
ARRB1, TRIQK, IKZF2, PTGR3, NFIA, SORBS1, TMEM164, SLC23A2, DSEL

Set: hsa-miR-4755-5p
Link: http://www.targetscan.org/cgi-bin/targetscan/vert_70/targetscan.cgi?mirg=hsa-miR-4755-5p
